response to interleukin-15
Homo sapiens, miEAA, miRPathDB GO Biological process mature

microRNAs (9):
hsa-miR-429, hsa-miR-200a-3p, hsa-miR-6834-5p, hsa-miR-141-3p, hsa-miR-29b-1-5p, hsa-miR-223-3p, hsa-miR-200c-3p, hsa-miR-378a-3p, hsa-miR-200b-3p
